Organism: Danio rerio
Source: Alliance of Genome Resources disease annotations
Evidence codes: IEA electronic annotation

Associated genes (5):
- il17a/f3 (interleukin 17a/f3): marker via orthology, IEA based on IL17A (Hsa)
- tap2c (transporter associated with antigen processing, subunit type c): implicated via orthology, IEA based on TAP2 (Hsa)
- il17a/f1 (interleukin 17a/f1): marker via orthology, IEA based on IL17A (Hsa)
- tap2t (transporter associated with antigen processing, subunit type t, teleost specific): implicated via orthology, IEA based on TAP2 (Hsa)
- tap2a (transporter associated with antigen processing, subunit type a): implicated via orthology, IEA based on TAP2 (Hsa)

Disease: tuberculoid leprosy
A leprosy that results in one erythematous large plaque with well-defined borders that are elevated and that slope down into an atrophic center.
Identifier: DOID:1025
Synonyms: macular leprosies; Macular Leprosy; Neural Leprosies; Neural Leprosy; smooth leprosy; tuberculoid leprosies
Parent terms: is a Paucibacillary Leprosy
